disseminated intravascular coagulation
Caenorhabditis elegans, Alliance of Genome Resources disease annotations

A disorder characterized by procoagulant substances entering the general circulation causing a systemic thrombotic process. The activation of the clotting mechanism may arise from any of a number of disorders. A majority of the patients manifest skin lesions, sometimes leading to PURPURA FULMINANS.

Identifier: DOID:11247
Synonyms: Consumption Coagulopathies; Consumption Coagulopathy; defibrination syndrome; DIC; diffuse or disseminated intravascular coagulation
Parent terms: is a blood coagulation disease; is a hemorrhagic disease; is a thrombophilia
Evidence codes: IEA electronic annotation

Associated genes (11):
- C54D10.10 (BPTI/Kunitz inhibitor domain-containing protein): marker via orthology, IEA based on Tfpi (Rno)
- mec-1 (BPTI/Kunitz inhibitor domain-containing protein;CRE-MEC-1 protein;Papilin): marker via orthology, IEA based on Tfpi (Rno)
- mlt-11 (Papilin): implicated via orthology, IEA based on TFPI (Hsa) | marker via orthology, IEA based on TFPI (Hsa), Tfpi (Rno)
- srp-2 (Serpin domain-containing protein): implicated via orthology, IEA based on Serpine1 (Rno), serpinc1 (Dre) | marker via orthology, IEA based on Serpine1 (Rno)
- srp-3 (Serpin domain-containing protein): implicated via orthology, IEA based on serpinc1 (Dre)
- srp-6 (Serpin domain-containing protein): implicated via orthology, IEA based on serpinc1 (Dre)
- srp-7 (Serpin domain-containing protein): implicated via orthology, IEA based on SERPINC1 (Hsa), serpinc1 (Dre)
- srp-8 (Serpin domain-containing protein): implicated via orthology, IEA based on SERPINC1 (Hsa)
- tag-290 (BPTI/Kunitz inhibitor domain-containing protein): implicated via orthology, IEA based on TFPI (Hsa) | marker via orthology, IEA based on TFPI (Hsa), Tfpi (Rno)
- W01C8.5 (DM13 domain-containing protein): implicated via orthology, IEA based on THBD (Hsa)
- Y55F3BR.2 (BPTI/Kunitz inhibitor domain-containing protein;EB domain-containing protein): marker via orthology, IEA based on TFPI (Hsa), Tfpi (Rno) | implicated via orthology, IEA based on TFPI (Hsa)
